Phenotype: respiratory metabolism: decreased rate (lactate)
Species: Saccharomyces cerevisiae S288C
Database: Saccharomyces Genome Database phenotype annotations
Parent terms: is a respiratory metabolism: decreased rate

Genes whose perturbation gives this phenotype (2):
- TPK3 (cAMP-dependent protein kinase catalytic subunit TPK3): null, classical genetics, reversed when grown in the presence of N-acetylcystein, an antioxidant PMID:19897478
- CRD1 (cardiolipin synthase): null, classical genetics PMID:10777514
